Organism: Mus musculus
Source: miEAA, GO Annotations indirect mature

microRNAs (9):
mmu-miR-344d-3p, mmu-miR-344e-3p, mmu-miR-27a-3p, mmu-miR-410-3p, mmu-miR-369-3p, mmu-miR-15a-5p, mmu-miR-374b-5p, mmu-miR-1941-3p, mmu-miR-16-5p

microRNA set: positive regulation of collateral sprouting in absence of injury (GO:0048697)
